Organism: Rattus norvegicus
Source: Rat Genome Database, Mammalian Phenotype annotations

Genes whose perturbation gives this phenotype (1):
- Il1rl2 (interleukin 1 receptor-like 2): PMID:32048631

Phenotype: decreased circulating troponin level
reduced concentration in the blood of troponin, a complex of three contractile regulatory proteins (troponin C, T and I) that control the calcium mediated interactions between actin and myosin in cardiac and skeletal muscles; in humans, cardiac-specific troponins I and T are regarded as the preferred biomarkers for the diagnosis of myocardial infarction due to their unique specificity for myocardial cell injury/necrosis
Identifier: MP:0031076
Synonyms: reduced circulating troponin level
Parent terms: is a decreased circulating protein level; is a abnormal circulating troponin level
